# DEL

Organism: Homo sapiens
Source: Enrichr library DepMap CRISPR GeneDependency CellLines 2023
Set type: genes whose CRISPR knockout reduces the fitness of a cancer cell line
Resource: https://depmap.org/

Genes (556):
AARS2, ABHD17A, ACACA, ACAD9, ACSL4, ACTA1, ADRM1, ADSS1, ADSS2, AHCYL1, AK2, AKIRIN1, ANKRD11, ANKRD52, ANKRD54, ANXA8L1, AQP7, ARHGAP11A, ARID2, ATG9A, ATIC, ATP13A1, ATP1B3, ATP23, ATP5MC1,
AURKAIP1, BAG6, BAP1, BARD1, BATF3, BAZ1B, BET1, BIRC6, BLM, BRAT1, BRD2, BRD7, BRI3, BRIP1, BRK1, BTBD17, BTG1, C17orf58, C19orf25, C1QBP, C1QTNF1, CAD, CALCB, CAMLG, CAND1,
CAPRIN1, CARS2, CBFB, CCDC12, CCDC6, CCND3, CCNT1, CD2BP2, CDIN1, CDK5, CDKN2AIP, CEP131, CEP152, CEP97, CERS2, CFDP1, CHCHD3, CHD7, CHKA, CHTF18, CHTF8, CIP2A, CLEC18B, CLUH, CMIP,
CNIH1, CNIH4, CNOT11, COA5, COA6, COA7, COASY, COG4, COG5, COG6, COG7, COIL, COQ10B, COX10, COX11, COX15, COX4I1, COX5B, COX6B1, COX6C, COXFA4, CPAMD8, CPOX, CR1L, CS,
CSDE1, CSH2, CTDSPL2, CUL2, CWF19L1, CYB5B, CYC1, CYP2A13, DARS2, DAZAP1, DCPS, DDX39A, DERL2, DHODH, DHX30, DHX35, DICER1, DLD, DNAJB1, DNAJB6, DNLZ, DPH1, DPH2, DRG1, DROSHA,
DSCC1, EEFSEC, EFNA3, EGLN3, EHMT2, EIF3L, EIF4E2, EIF5AL1, ELAVL1, ELOF1, ELOVL1, EMC1, EMC4, EMC6, ENPP7, EP300, EPC1, ERAL1, FAAP100, FAAP20, FAF2, FANCF, FANCI, FAR1, FARS2,
FASN, FBLIM1, FBXO42, FBXO8, FOSL2, FOXK1, FOXRED1, FPGS, FUBP1, GALNT2, GART, GATAD2A, GET1, GET4, GFM1, GIGYF2, GLRX3, GLS, GOLGA6D, GOLGA8R, GOSR1, GOT2, GPATCH1, GPR132, GPR137B,
GTSE1, H1-2, H2AC25, H2AC7, H2AC8, H2BC14, H2BC26, H2BC3, H3-3B, H3C11, H4C1, HCFC1R1, HEATR3, HEXIM1, HMGN1, HNRNPA1, HNRNPA1L2, HNRNPF, HOXC10, HPS1, HSD17B12, HSF1, HSP90AA1, HSP90AB1, HTRA2,
HUS1, IDH3A, IER3IP1, IFITM2, IKZF1, IMPDH2, INTS10, INTS15, IPPK, IRF4, ISCA1, IWS1, JMJD6, JMJD8, JPT1, JUNB, KCNJ9, KCTD5, KIAA1143, KIAA2013, KLF10, KLHL11, KNTC1, KRTAP10-9, KRTAP4-3,
KRTAP5-1, LAGE3, LAMTOR1, LAMTOR4, LANCL3, LCMT1, LDLR, LENG1, LIMD2, LRRC37A2, LSM12, LST1, MARCHF5, MARCHF9, MBNL1, MBTD1, MCCD1, MDH2, MED15, MED19, METTL15, METTL17, METTL23, MICB, MICOS10,
MIMS1, MIOS, MKRN1, MLX, MMGT1, MON2, MPHOSPH8, MPV17L2, MRE11, MRGPRX3, MRPL12, MRPL13, MRPL16, MRPL17, MRPL18, MRPL19, MRPL20, MRPL28, MRPL3, MRPL44, MRPL50, MRPL54, MRPL58, MRPL9, MRPS15,
MRPS18B, MRPS25, MRPS26, MRPS27, MRPS35, MRPS7, MRPS9, MTCH2, MTHFD1, MTMR6, MTMR9, MTRF1L, MYB, MYBL2, MZT2A, NAMPT, NCOA4, NDUFA13, NDUFA2, NDUFA3, NDUFA6, NDUFA8, NDUFAF3, NDUFB4, NDUFB6,
NDUFB8, NDUFS1, NDUFS2, NDUFV1, NF1, NFE2L3, NISCH, NMNAT1, NOA1, NONO, NPEPPS, NSMCE1, NSMCE2, NSMCE4A, NSUN4, NUTM2A, OGA, OR1E2, OR2C3, OR2L5, OR2M7, OR2T2, OR2T27, OR2T29, OR4C46,
OR4D2, OR4K1, OR4N2, OR7G2, OR7G3, OR8A1, ORC3, OTUD5, PALB2, PARS2, PC, PDCD5, PDCD6, PDCD6IP, PDE4D, PDSS1, PEDS1, PEF1, PET117, PEX5, PFAS, PGBD2, PGM3, PHF12, PHF23,
PIGH, PKN3, PLEKHM1, PNISR, POLE3, POLG, POLR1G, POT1, PPA2, PPCDC, PPCS, PPIH, PPP1R1A, PPP2R2A, PPP6C, PRAMEF18, PRDM10, PRKAR1A, PRKRIP1, PRPF39, PRR7, PRRC2A, PSMD9, PSMF1, PSMG1,
PSTK, PTAR1, PTBP1, PTPN1, PTPN2, PTTG1, PYM1, QRSL1, RAB18, RAB1A, RAB24, RAB7A, RAD51B, RAD54L, RANBP1, RARS2, RASA4, RB1CC1, RBM15, RBSN, RCOR1, RELA, REM1, REV3L, RFK,
RGP1, RMI2, RNASEH2C, RNF168, RNF181, RNF31, RORC, RPIA, RPP25L, RPRD1B, RPUSD4, RRAGA, RRAGC, RSAD1, RSPH9, RTN4IP1, RUNX2, SAP130, SBNO2, SCG5, SCYL1, SDHB, SEC23IP, SEC24A, SEPHS2,
SETD5, SETDB1, SFR1, SH3BP5L, SIGLEC11, SKIC2, SLC20A1, SLC25A1, SLC25A10, SLC25A26, SLC25A38, SLC25A5, SLC30A9, SLC39A10, SLC3A2, SLC4A7, SLC7A1, SLC7A5, SMARCA4, SMARCD1, SMG8, SMIM7, SMS, SOS1, SPINT1,
SPTSSA, SSBP1, SSBP3, SSX5, STAG1, STAT3, STEEP1, STUB1, STX4, SUGP2, SUPT20H, SURF4, TACC3, TADA1, TADA3, TAF13, TAF1D, TAF4, TAF6L, TAFAZZIN, TBC1D20, TBC1D28, TBL1XR1, TCERG1, TEDC2,
TEFM, TEKT4, TEPSIN, TFAP4, THAP5, THRAP3, TIAL1, TIMM8A, TMEM167A, TMEM230, TMEM41B, TMEM82, TMSB10, TMX2, TRIM11, TRIM28, TRIM61, TRIM65, TRIR, TRMT10C, TRNAU1AP, TRUB2, TSC2, TSC22D2, TSEN34,
TUBE1, TUFM, TXNRD1, TYRO3, UBA5, UBA6, UBE2G2, UBE2S, UBE2V1, UBE4B, UBIAD1, UBR5, UCHL5, UMPS, UNC45A, UNC50, UQCR10, UQCRB, UROS, USE1, USP17L13, USP34, VCF2, VPS16, VPS45,
VPS4A, VPS52, VPS53, VPS54, VTI1B, WAC, WARS2, WBP4, WSB2, XRCC1, XRCC2, XTBD1, YAP1, YIPF5, YME1L1, YPEL1, YPEL3, YTHDF2, YWHAG, ZC3H13, ZC3H3, ZFC3H1, ZFP36L1, ZFX, ZNF143,
ZNF217, ZNF506, ZNHIT1, ZRANB2, ZW10, ZWILCH
